# Atypical Spitz Nevus

Organism: Homo sapiens
Source: Harmonizome dataset DisGeNET Gene-Disease Associations
Set type: disease
Association: gene-disease associations curated from genetic association studies
Measurement: genetic association by data aggregation from genome-wide association and other genetic association studies

Genes (7):
ALK, BAP1, CDKN2A, DCTN1, IL1B, MAP3K8, MLPH

Link: https://www.disgenet.org/browser/0/1/0/C4522245
